GO Molecular Function Annotations 2015
Organism: Homo sapiens
Source: Harmonizome

1-phosphatidylinositol 4-kinase activity: PI4K2A, PI4K2B, PI4KA, PI4KB
  Catalysis of the reaction: 1-phosphatidyl-1D-myo-inositol + ATP = 1-phosphatidyl-1D-myo-inositol 4-phosphate + ADP + 2 H(+). (Gene Ontology, GO_0004430)
g-protein coupled acetylcholine receptor activity: CHRM1, CHRM2, CHRM3, CHRM4, CHRM5
  Combining with acetylcholine and transmitting the signal across the membrane by activating an associated G-protein; promotes the exchange of GDP for GTP on the alpha subunit of a heterotrimeric G-protein complex. (Gene Ontology, GO_0016907)
histone kinase activity (h2a-t120 specific): DCAF1
  Catalysis of the transfer of a phosphate group to the threonine-120 residue of histone H2A. (Gene Ontology, GO_1990244)
tyrosyl-dna phosphodiesterase activity: TDP1, TDP2
  Catalysis of the hydrolysis of phosphotyrosyl groups formed as covalent intermediates (in DNA backbone breakage) between a DNA topoisomerase and DNA. (Gene Ontology, GO_0070259)
gaba-gated chloride ion channel activity: GABRB3
  Catalysis of the transmembrane transfer of a chloride ion by a channel that opens when GABA has been bound by the channel complex or one of its constituent parts. (Gene Ontology, GO_0022851)
testosterone dehydrogenase [nad(p)] activity: HSD17B10
  Catalysis of the reaction: testosterone + NAD(P)+ = androst-4-ene-3,17-dione + NAD(P)H + H+. (Gene Ontology, GO_0030283)
3'-phosphoadenosine 5'-phosphosulfate transmembrane transporter activity: SLC35B2
  Catalysis of the transfer of 3'-phosphoadenosine 5'-phosphosulfate, a naturally occurring mixed anhydride synthesized from adenosine 5'-phosphosulfate, from one side of a membrane to the other. (Gene Ontology, GO_0046964)
histone methyltransferase activity (h3-k79 specific): DOT1L
  Catalysis of the reaction: S-adenosyl-L-methionine + histone H3 L-lysine (position 79) = S-adenosyl-L-homocysteine + histone H3 N6-methyl-L-lysine (position 79). This reaction is the addition of a methyl group onto lysine at position 79 of the histone H3 protein. (Gene Ontology, GO_0031151)
histone methyltransferase activity (h4-k20 specific): NSD1, KMT5B, KMT5C
  Catalysis of the reaction: S-adenosyl-L-methionine + histone H4 L-lysine (position 20) = S-adenosyl-L-homocysteine + histone H4 N6-methyl-L-lysine (position 20). This reaction is the addition of a methyl group onto lysine at position 20 of the histone H4 protein. (Gene Ontology, GO_0042799)
peroxisomal fatty-acyl-coa transporter activity: ABCD1
  Catalysis of the reaction: ATP + H2O + fatty acyl CoA(cis) = ADP + phosphate + fatty acyl CoA(trans). The transport of fatty acyl CoA into and out of peroxisomes. (Gene Ontology, GO_0005325)
inositol tetrakisphosphate kinase activity: IPMK, ITPK1
  Catalysis of the reaction: inositol tetrakisphosphate + ATP = inositol pentakisphosphate + ADP. (Gene Ontology, GO_0051765)
ubiquitin-protein transferase regulator activity: FBXW7, GLMN, TRIB1, TRIB2, TRIB3, UBE2L3
  Modulates the activity of a ubiquitin-protein transferase, an enzyme that catalyzes the covalent attachment of ubiquitin to lysine in a substrate protein. (Gene Ontology, GO_0055106)
polynucleotide 3'-phosphatase activity: PNKP
  Catalysis of the reaction: 3'-phosphopolynucleotide + H2O = a polynucleotide + phosphate. Hydrolyzes the free 3'-phosphate resulting from single strand breaks in DNA due to oxidative damage. (Gene Ontology, GO_0046403)
histone kinase activity (h3-y41 specific): JAK2
  The modification of histone H3 by the addition of a phosphate group to a tyrosine residue at position 41 of the histone. (Gene Ontology, GO_0035401)
long-chain-fatty-acyl-coa reductase activity: FAR1, FAR2
  Catalysis of the reaction: a long-chain aldehyde + CoA + NADP+ = a long-chain acyl-CoA + NADPH. (Gene Ontology, GO_0050062)
glutamate-cysteine ligase catalytic subunit binding: GCLM
  Interacting selectively and non-covalently with the catalytic subunit of glutamate-cysteine ligase. (Gene Ontology, GO_0035226)
cmp-n-acetylneuraminate transmembrane transporter activity: SLC35A1
  Catalysis of the transfer of a CMP-N-acetylneuraminate from one side of the membrane to the other. (Gene Ontology, GO_0005456)
l-threonine ammonia-lyase activity: SDS, SDSL
  Catalysis of the reaction: L-threonine = 2-oxobutanoate + NH3. (Gene Ontology, GO_0004794)
histone kinase activity (h3-t3 specific): HASPIN, VRK1
  Catalysis of the transfer of a phosphate group to the threonine-3 residue of the N-terminal tail of histone H3. (Gene Ontology, GO_0072354)
inositol tetrakisphosphate phosphatase activity: INPP5A, INPP5J, INPP5K, ITPK1, PTEN
  Catalysis of the reaction: myo-inositol tetrakisphosphate + H2O = myo-inositol trisphosphate + phosphate. (Gene Ontology, GO_0052743)
atp-dependent polyribonucleotide 5'-hydroxyl-kinase activity: CLP1
  Catalysis of the reaction: ATP + 5'-dephospho-RNA = ADP + 5'-phospho-RNA. (Gene Ontology, GO_0051736)
inositol 1,3,4,5 tetrakisphosphate binding: ADAP1, ADAP2, ITPR3
  Interacting selectively and non-covalently with inositol 1,3,4,5 tetrakisphosphate. (Gene Ontology, GO_0043533)
glycine dehydrogenase (decarboxylating) activity: GLDC
  Catalysis of the reaction: glycine + lipoylprotein = S-aminomethyldihydrolipoylprotein + CO2. (Gene Ontology, GO_0004375)
phosphatidylinositol 3-kinase catalytic subunit binding: PIK3IP1
  Interacting selectively and non-covalently with the catalytic subunit of a phosphatidylinositol 3-kinase. The catalytic subunit catalyzes the addition of a phosphate group to an inositol lipid at the 3' position of the inositol ring. (Gene Ontology, GO_0036313)
ubiquitin-protein transferase activator activity: FBXW7, UBE2L3
  Increases the activity of a ubiquitin-protein transferase, an enzyme that catalyzes the covalent attachment of ubiquitin to lysine in a substrate protein. (Gene Ontology, GO_0097027)
hedgehog family protein binding: HHIP, PTCH1, PTCH2
  Interacting selectively and non-covalently with a member of the hedgehog protein family, signaling proteins involved in development. (Gene Ontology, GO_0097108)
dna topoisomerase ii activity: TOP1, TOP1MT, TOP2A, TOP2B
  Catalysis of a DNA topological transformation by transiently cleaving a pair of complementary DNA strands to form a gate through which a second double-stranded DNA segment is passed, after which the severed strands in the first DNA segment are rejoined; changes the linking number in multiples of 2. (Gene Ontology, GO_0061505)
l-serine ammonia-lyase activity: SDS, SDSL, SRR
  Catalysis of the reaction: L-serine = pyruvate + NH3. (Gene Ontology, GO_0003941)
inositol monophosphate 3-phosphatase activity: IMPA1, IMPA2, BPNT2
  Catalysis of the reaction: myo-inositol 3-phosphate + H2O = myo-inositol + phosphate. (Gene Ontology, GO_0052832)
d-lactate dehydrogenase (cytochrome) activity: LDHD
  Catalysis of the reaction: (R)-lactate + 2 ferricytochrome c = pyruvate + 2 ferrocytochrome c. (Gene Ontology, GO_0004458)
